Gene set: SCS2
Species: Saccharomyces cerevisiae
Database: YeastEnrichr library PPI Hubs BioGRID 2018
Set type: interaction partners of the named gene

Genes (74):
- BCK1 (mitogen-activated protein kinase kinase kinase BCK1)
- BFR1 (Bfr1p)
- CCH1 (calcium channel protein CCH1)
- CSE4 (centromeric DNA-binding histone H3-like protein CSE4)
- DHH1 (DExD/H-box ATP-dependent RNA helicase DHH1)
- DPM1 (dolichyl-phosphate beta-D-mannosyltransferase)
- EMC1 (Emc1p)
- EMP24 (Emp24p)
- EPO1 (Epo1p)
- ERB1 (ribosome biogenesis protein ERB1)
- ERG11 (sterol 14-demethylase)
- ERG2 (C-8 sterol isomerase ERG2)
- ERG9 (bifunctional farnesyl-diphosphate farnesyltransferase/squalene synthase)
- ERP1 (Erp1p)
- ERV25 (Erv25p)
- FCY2 (purine-cytosine permease)
- FKS1 (1,3-beta-D-glucan synthase)
- GPI17 (GPI-anchor transamidase GPI17)
- GSF2 (Gsf2p)
- HOG1 (mitogen-activated protein kinase HOG1)
- HSP104 (chaperone ATPase HSP104)
- HSP82 (Hsp90 family chaperone HSP82)
- IST2 (Ist2p)
- KAP123 (karyopherin KAP123)
- MYO5 (myosin 5)
- NAB2 (mRNA-binding protein NAB2)
- NBA1 (Nba1p)
- NUM1 (Num1p)
- OLE1 (stearoyl-CoA 9-desaturase)
- OPI1 (transcriptional regulator OPI1)
- ORC1 (origin recognition complex subunit 1)
- OSH2 (oxysterol-binding protein related protein OSH2)
- OSH3 (oxysterol-binding protein related protein OSH3)
- OST1 (dolichyl-diphosphooligosaccharide--protein glycotransferase subunit OST1)
- PBI1 (Pbi1p)
- PEA2 (Pea2p)
- PEP4 (proteinase A)
- PEX29 (Pex29p)
- PEX30 (peroxisome biogenesis protein)
- PGA3 (cytochrome-b5 reductase)
- PIL1 (lipid-binding protein PIL1)
- PMT1 (dolichyl-phosphate-mannose-protein mannosyltransferase PMT1)
- PMT2 (dolichyl-phosphate-mannose-protein mannosyltransferase PMT2)
- PSG1 (Psg1p)
- RPN1 (proteasome regulatory particle base subunit RPN1)
- RPN10 (proteasome regulatory particle base subunit RPN10)
- RPN11 (proteasome regulatory particle lid subunit RPN11)
- RPT5 (proteasome regulatory particle base subunit RPT5)
- RTN1 (Rtn1p)
- RTN2 (Rtn2p)
- SAC1 (phosphatidylinositol-3-phosphatase SAC1)
- SEC28 (coatomer subunit epsilon)
- SEC63 (protein-transporting protein SEC63)
- SEY1 (dynamin-like GTPase SEY1)
- SHS1 (septin SHS1)
- SKY1 (serine/threonine protein kinase SKY1)
- SND3 (Snd3p)
- SPF1 (ion-transporting P-type ATPase SPF1)
- SRO9 (Sro9p)
- SSB2 (Hsp70 family ATPase SSB2)
- STE24 (zinc metalloprotease)
- STT3 (dolichyl-diphosphooligosaccharide--protein glycosyltransferase subunit STT3)
- STT4 (1-phosphatidylinositol 4-kinase STT4)
- SWH1 (oxysterol-binding protein related protein SWH1)
- TCB1 (tricalbin)
- TCB3 (Tcb3p)
- TOM1 (E3 ubiquitin-protein ligase TOM1)
- UBC
- UTP9 (Utp9p)
- WBP1 (dolichyl-diphosphooligosaccharide-protein glycotransferase)
- YET1 (Yet1p)
- YET3 (Yet3p)
- YOP1 (Yop1p)
- ZBTB22
